Curated Gene Ontology annotations of one organism
Evidence codes: EXP inferred from experiment

extracellular region (cellular component, GO:0005576)
- P82839 (Esculentin-2B): located in, EXP PMID:10651828

Organism: Lithobates berlandieri
